Guide to Pharmacology Chemical Ligands of Receptors
Organism: Homo sapiens
Source: Harmonizome
Chemical ligand-receptor interactions curated by experts

SLC6A9 ([3H]N-methyl-SSR504734)
AVPR1A, AVPR1B, AVPR2, OXTR (d(CH2)5[Tyr(Me)2 Thr4 Phe(3I 4N3)-NH29]OVT)
PTGIR (TEI-9063)
OPRM1 ([3H]PL017)
SSTR1, SSTR2, SSTR3, SSTR4, SSTR5 ([L-Tyr8]CYN 154806)
C5AR1 (AcPhe-Orn-Pro-D-Cha-Trp-Arg)
ADORA2A, ADORA3 ([3H]NECA)
ADORA2B ([3H]PSB603)
FPR1 (Met-Met-Trp-Leu-Leu)
ADRB2 (formoterol)
PTGER2, PTGER3, PTGER4 (misoprostol (methyl ester))
HRH1, HRH4 ([3H]pyrilamine)
SLC15A1, SLC15A2 ([3H]GlySar)
CACNA1A (ω-agatoxin IIIA)
HCAR1 (L-lactic acid)
CCR7 ([125I]CCL21)
NPR1, NPR3 ([125I]ANP)
HMGCR ((4R)-6-[(1 3-dichloro-6-fluoro-9H-fluoren-9-yl)methyl]-4-hydroxyoxan-2-one)
ADORA3 ([3H]PSB-11)
MCHR1 ([125I][Phe13 Tyr19]MCH)
OXGR1 (α-ketoglutaric acid)
CTSB (Z-Arg-Leu-Val-Agly-Ile-Val-OMe)
DRD2, DRD3 ([3H]nemonapride)
PTH1R, PTH2R ([Phe23]PTH-(1-34) (human))
SSTR2, SSTR3, SSTR5 ([111In 90Y]DOTA-OC)
CCKAR ([3H]devazepide)
BDKRB2 ([3H]NPC17731)
SLC10A2 ([3H]taurocholic acid)
IMPA1 (Li+)
HMGCR ((1S 3R 4aR 7S 8S 8aS)-3-hydroxy-8-{2-[(4R)-4-hydroxy-6-oxooxan-2-yl]ethyl}-7-methyl-1 2 3 4 4a 7 8 8a-octahydronaphthalen-1-yl (2S)-2-methylbutanoate)
